Organism: Arabidopsis thaliana
Source: miEAA, GO Annotations indirect mature

microRNAs (1):
- ath-miR156f-5p

microRNA set: DNA-binding transcription factor activity, RNA polymerase II-specific (GO:0000981)
